Organism: Drosophila melanogaster
Source: Alliance of Genome Resources curated wild-type expression

Genes expressed here (1):
- Or67b (Odorant receptor 67b): (larval stage, in situ reporter) PMID:19502424

Structure: larval olfactory receptor neuron Or67b
Larval olfactory receptor neuron (ORN) that expresses Or67b and outputs to larval uniglomerular projection neuron 67b in glomerulus 67b.
Identifier: FBbt:00100434
Synonyms: larval odorant receptor neuron Or67b; larval olfactory sensory neuron Or67b; larval ORN (Or67b); larval ORN Or67b; larval OSN (Or67b); larval OSN Or67b
Parent terms: is a olfactory receptor neuron of dorsal organ
